GO term: L-methionine biosynthetic process
Species: Gallus gallus
Database: Gene Ontology annotations
Description: The chemical reactions and pathways resulting in the formation of L-methionine, the L-enantiomer of (2S)-2-amino-4-(methylsulfanyl)butanoic acid.
Identifier: GO:0071265
Synonyms: L-methionine anabolism; L-methionine biosynthesis; L-methionine formation; L-methionine synthesis
Parent terms: is a sulfur amino acid biosynthetic process; is a L-methionine metabolic process; is a aspartate family amino acid biosynthetic process
Child terms with annotated genes: L-methionine salvage (2)
Aspect: biological process
Evidence codes: IBA biological aspect of ancestor; IEA electronic annotation

Genes annotated directly (2):
- MTR (5-methyltetrahydrofolate-homocysteine methyltransferase): involved in, IBA; IEA
- MTRR (5-methyltetrahydrofolate-homocysteine methyltransferase reductase): involved in, IBA; IEA

Further genes annotated to more specific terms (1):
- BHMT2 (betaine--homocysteine S-methyltransferase 2)
